Oxybelis fulgidus: curated Gene Ontology annotations
Source: UniProt-GOA
Evidence codes: EXP inferred from experiment

extracellular region (cellular component, GO:0005576)
- C0HJD3 (Fulgimotoxin): located in, EXP PMID:23851011
